Adult Acute Erythroid Leukemia
Homo sapiens, DisGeNET, all sources

UMLS: C0279619
Class: Neoplastic Process

Score below 0.1, mostly text-mined (8):
CDX4 CEBPA FANCB GATA2 JAK1 RELA STAT3 ZMYND8
